# ATP-binding cassette (ABC) transporter complex, transmembrane substrate-binding subunit-containing

Organism: Pseudomonas aeruginosa PAO1
Source: Gene Ontology annotations
Aspect: cellular component
Evidence codes: ISS sequence or structural similarity

A complex for the transport of metabolites into the cell, consisting of 4 subunits: a transmembrane substrate-binding protein (known as the S component), and an energy-coupling module that comprises two ATP-binding proteins (known as the A and A' components) and a transmembrane protein (known as the T component). Transport of the substrate across the membrane is driven by the hydrolysis of ATP.

Genes annotated directly (1):
- wzt (ABC transporter): part of, ISS PMID:9244257

Identifier: GO:0035796
Synonyms: ATP-binding cassette (ABC) transporter complex, ECF-type; energy coupling factor (ECF)-type ABC transporter; energy-coupling factor transporter
Parent terms: is a ATP-binding cassette (ABC) transporter complex
